Organism: Rattus norvegicus
Source: Alliance of Genome Resources disease annotations
Evidence codes: IEA electronic annotation

Associated genes (9):
- Fmo1 (flavin containing dimethylaniline monoxygenase 1): implicated via orthology, IEA based on Fmo2 (Dme)
- Fmo13 (flavin-containing monooxygenase 13): implicated via orthology, IEA based on Fmo2 (Dme)
- Fmo2 (flavin containing dimethylaniline monoxygenase 2): implicated via orthology, IEA based on Fmo2 (Dme)
- Fmo3 (flavin containing dimethylaniline monoxygenase 3): implicated via orthology, IEA based on Fmo2 (Dme)
- Fmo4 (flavin containing dimethylaniline monoxygenase 4): implicated via orthology, IEA based on Fmo2 (Dme)
- Fmo5 (flavin containing dimethylaniline monoxygenase 5): implicated via orthology, IEA based on Fmo2 (Dme)
- Fmo6 (flavin containing monooxygenase 6): implicated via orthology, IEA based on Fmo2 (Dme)
- Fmo9 (flavin containing monooxygenase 9): implicated via orthology, IEA based on Fmo2 (Dme)
- Fmol (flavin containing dimethylaniline monoxygenase like): implicated via orthology, IEA based on Fmo2 (Dme)

Disease: chromosome 1q21.1 deletion syndrome
A chromosomal deletion syndrome that has material basis in a contiguous deletion of the 1q21.1 region on chromosome 1 and is characterized by an increases the risk of delayed development, intellectual disability, physical abnormalities, and neurological and psychiatric problems.
Identifier: DOID:0060411
Synonyms: 1q21.1 contiguous gene deletion; 1q21.1 Deletion; 1q21.1 Microdeletion; 1q21.1 microdeletion syndrome; chromosome 1q21.1 deletion syndrome, 1.35-Mb
Parent terms: is a chromosomal deletion syndrome; is a Macrocephaly; is a Multiple Abnormalities
